Organism: Mus musculus
Source: ChIP-Atlas target genes
Method: ChIP-seq peaks within 1 kb of the transcription start site, averaged over public experiments; at most 1,000 genes are listed

Genes ranked by mean peak score (1000):
Abtb2, Cables2, Plppr2, Prrc2a, Mta2, Atf7ip, Per2, Fkbp5, Il4ra, Polm, Pim2, Pwp1, Egln2, Orai1, Gadd45a, Lgr4, Nsf, E2f3, Asb1, Srebf2, Tor4a, Zfp263, Zfp658, Rel, Pim1,
Tlr9, Ube2s, Sinhcaf, Klhl15, Hs3st3b1, Fbxo48, Ocel1, Tln1, Creb3, Esrra, Kcnab2, Nphp4, Ly96, Srf, H2ac25, Zfyve26, Rad51b, H2bc3, Cnnm4, Spib, Tmem39b, H3f3b, Pou2f1, Rras, Jund,
Grpel2, Tspan13, Dpysl2, Trim14, Mef2b, Zhx2, Oas1c, Oas1b, Pde8a, Abhd11, Atad1, Traf3ip2, Opa3, Map4k1, Eif3k, Tmem256, Nlgn2, Gadd45g, Cfap58, Bcl2l12, A630001G21Rik, Kansl1l, Wdr43, Tnrc6b, Sema3f,
Rdm1, Kctd9, Cdca2, Zswim6, H3c3, Art5, Fam117a, Prdx3, Prkcb, Sec61g, Hip1r, Bcar1, Crlf2, Cic, Nfe2l1, Egr2, Cabcoco1, H2bc6, Sesn3, Adnp2, Akr1b10, Trp53inp2, Krt222, Hmga1b, Hmga1,
Kif20a, Brd8, Tox4, Rab2b, Tmem259, Sh3bp5, Gfi1b, Itpr3, Lyn, Ibtk, Plekhg2, Xkr5, Arhgef2, Slfn2, Blnk, Tmem131l, Ebf1, Zpbp2, 3425401B19Rik, Mafa, Etv5, H4c11, Cd79b, Cpsf6, Rps3,
H2bc14, Fgd3, Slc39a10, Treml2, Zfp524, Fiz1, Pcna, Smad2, Uqcc2, Tmem50b, Rab26, Bcl9, Ypel3, Fyco1, Armc1, Nfia, Ubald1, Kctd12, Numbl, Il18, Cyfip2, Bco2, Nrarp, Hspa2, Rilpl2,
Pax6, Itsn1, Cryzl1, Parp2, Kcnmb3, Trim27, Elf1, Lpcat1, Ndst1, Lin52, Aldh6a1, Odad4, Abcc6, Dip2a, Sugp2, Armc6, Celf6, Rab3a, Utp14b, Acsl3, Acp3, Glt28d2, Irak3, Thra, Sbno2,
Ikbip, Apaf1, Acta2, Slc25a12, Tti2, Mtarc2, Ift172, Rbks, Babam2, Smpd3, Hivep2, H2bc4, H2ac6, Cops3, Smyd3, Cbx4, Rnf44, H2bc21, H2ac20, Zfp964, Blvrb, Ywhag, Dhx37, Stac2, Tbc1d10b,
Mylpf, Hpcal4, Rgs9, H2-Ob, Mettl14, Gxylt1, Grcc10, Nedd9, Gpr19, Cdca7, Ripor2, Alyref2, Hjurp, A730008H23Rik, Prune1, Ankrd55, Gid8, Dido1, E2f2, Pold4, Rpl23, Sde2, Gadd45b, Fbxl3, Atp2c1,
Card11, H2bc8, H2ac8, Mindy1, Upk3a, Pacsin2, Prep, Nfx1, Arpc5, Trim12a, Usp6nl, St6gal1, Asb13, Trim12c, Hpgds, Cep120, Tex14, Ppfibp2, Fam98a, Cbfa2t3, Plekhm1, Kcnj1, Sh3glb1, Zfp566, Zfp428,
Kmt2a, Ly6d, Nt5c3, Zfp930, Gnb3, Slamf6, Mynn, Asmt, Casp7, Lrrc56, Hras, Cdkl1, Ndc1, Ahcyl2, Eif2ak1, Txndc12, Btf3l4, Actr2, Zfp781a, Zfp120, H3c13, H2bc18, Glipr1, Mideas, Arhgap4,
Lrch4, Cadm1, Gpd2, Trerf1, Tmem198b, Dnajc14, Tent5a, Arpc5l, Wwc2, H4f16, Mbnl2, Lamtor4, Pnpla3, Atp6v1c2, Egf, Kash5, Tomt, Lamtor1, Cenpa, Spi1, Myl12b, Prkacb, Nr2c2, Marchf1, Sfpq,
H2ac19, H2ac18, Cd180, H2ac21, Psmg4, Atosa, Pbld2, Ly86, Hnrnph3, Abtb3, Maf, Cxcr5, Birc5, Hmx2, Fntb, Amer1, Ccdc107, Zfp984, Cpeb3, Ift22, Ublcp1, Trim5, Stag1, Oasl1, Miip,
Fv1, Zfp60, Lig4, Zfp87, Rab4b, Plek, Prrc2c, Tpm1, Hexim2, Dlec1, Hivep1, Cnpy3, Fbxo21, Eppk1, Dynlt2b, Slc25a11, Rnf167, Uvssa, Mindy2, Hdac9, Tmem100, Vpreb3, H2bc12, H2ac12, Lcorl,
Ubtf, Rapgef6, Leng9, Prr14l, Stat4, Pou6f1, Gemin7, Slc35a5, Atg3, Fam76a, Duoxa2, Duox2, Ppp1r11, Nup54, Arhgap15, Mrpl45, Derl1, Id3, Tex10, Crem, Mob4, Psmb2, Etfrf1, Dnai7, Timm21,
Fbxo15, Xpr1, Xpc, Lsm3, Lix1l, Cdv3, Sp110, Hp1bp3, Pea15a, Ralgps1, Mbd4, Ift122, Gatb, Sumo1, Polr3g, Mblac2, Sspn, Depdc5, F9, Dhx40, Ap3m2, Tubg1, Retreg3, Tonsl, Zfp207,
Stx6, Ppp4c, Arnt, Ca13, Slco5a1, Matcap2, Lpin1, Mcoln1, Atp1b2, Enc1, Cox18, Zfp408, Prpf38a, Orc1, Arid3a, H2-Eb1, Prkrip1, Csrnp1, Arhgap25, Ghitm, Vps33a, Anln, Utp6, Nr6a1, Lipg,
Aebp2, Gimap4, Ascc1, Anapc16, Llgl2, Nme1, Klhl14, Cherp, Scaf8, H4c3, Pgam1, Ilf3, Fnip2, Nr1h2, Psma6, Mrps14, Gimap9, Arhgef25, Khsrp, Tmem126b, Ranbp2, Utp3, Runx1, Samtor, Med17,
Notch1, Mtap, Atg5, Atxn7l1, Slc12a2, Orc4, Mbd5, Nolc1, Mars1, U2surp, Pttg1ip, Nat10, Ing4, Rrp1, Rmc1, Tbrg4, Surf6, Zbtb18, Hsd11b1, Zfp719, Pank4, AI467606, Ltc4s, Dynlt2a2, Dynlt2a3,
Tbxas1, Tomm20, Mios, Cnot10, Cfap97, Tnfaip3, Nup107, Itpkb, Tgif1, Tdg, Ammecr1l, Usp12, Smim14, Rassf7, Hspa12a, Eno4, Malt1, Impa2, Nsun6, Arl5b, Ms4a1, Snap29, Sfxn5, Pi4ka, Ubxn1,
Tmsb4x, Spred2, Trappc5, Atp6v1c1, Atp6v0a1, Ist1, Wipi2, Otud1, Ints2, Zc3h18, Ctsd, Stk38l, Ogdh, Nop2, Zfp512, Phc2, Mief1, Uba7, Akt2, Cbfb, Rhobtb2, Rnf216, Uspl1, Sod2, Poldip3,
Ncoa7, Zfp281, Eif2s1, Atp6v1d, Isy1, Bcl10, Tcte3, Anxa11, Cry2, Xpo5, Polh, Chmp7, Get1, C2cd5, Gpatch2l, Arpc2, Ncbp2, Ncbp2as2, Dpf2, Krr1, Thumpd3, Wdr45b, Donson, Phf7, Bap1,
Mtres1, Rassf4, Amz2, Napsa, Hibch, Gpn3, Fam216a, Atg16l1, Hdac5, Ssna1, Anapc2, Htra2, Pgghg, Vac14, Cltc, Cct8, Supt4a, Smc6, Gen1, Cyth1, Pwp2, Scamp3, Cr1l, Mrpl10, Lrrc46,
Gnptab, Odad1, Yars1, S100pbp, Smim19, Slc20a2, Ska2, Prr11, Padi3, Wdr70, Ccar1, Ermardl2, Mdn1, Ssu72, Tes, Usp8, Ermard, Ifnar1, Timmdc1, Snrnp200, 1810024B03Rik, Urm1, Rnf149, Dbi, 3110009E18Rik,
Ubr4, Tbc1d15, Rab33b, Srsf3, Rffl, Slc35a2, Kifc1, Mtch2, Lrrc61, Uqcrq, Whr1, Dxo, Usp3, Ppm1d, Gramd2b, Dok3, Kif5b, Slc31a1, Fkbp15, Dck, Cdt1, Pomp, Rngtt, Mthfd1l, Spg11,
Atp6v0d1, Oser1, Aftph, Crebrf, Brms1, Arid5b, Tbc1d14, Nampt, Nub1, Sirt1, Orc5, Plpbp, Rinl, Naa35, Cnot11, Naa40, Msh6, D2hgdh, Prpf6, Cox5b, A130010J15Rik, Mrpl11, Top1, Nt5c2, Scrn3,
Cirsr, Pum2, AW549877, Nfat5, Zbtb3, Limk2, Morc3, Nab1, Eaf2, Pter, Fnbp1, Itprid2, Nup58, Mtrf1l, BC035044, F8a, Nup133, Alk, Abhd18, Wdfy4, Ndufa10, Zmym6, Ncapg2, Utp23, Slc25a32,
Dcaf13, Tmem39a, Arl8b, Faf1, Cd2bp2, Pi4kb, Cfap20, Nr3c1, Gpatch4, Srfbp1, Sphk2, Tbc1d13, Sf3b1, Nomo1, Lonp1, Catsperd, Lsm14b, Dguok, Ctnnb1, P2ry10, Ap5z1, Kctd5, Slc35a1, Mtmr14, Yipf2,
Timm29, Brd10, Epb41l2, Tas1r1, Nol9, Srsf9, Atr, 1700065D16Rik, Stau1, Copg1, Golga5, Fbxw7, Chordc1, Kdsr, Katna1, Serp1, Eif2a, Syf2, Serf2, Psmc6, Mxd4, Irf2, Ermardl1, Tdp2, Acot13,
Slc18a1, Atp6v1b2, Nip7, Cog8, Usf1, Rasa1, Entpd5, Bbof1, Riok1, Cage1, Anapc10, Abce1, Tspyl1, Tfrc, Ube2q1, Tcf12, Khdrbs1, Zdhhc12, Tdp1, Efcab11, Lonp2, Birc2, Rpl18, Rad21, Mfsd8,
Golga1, Esyt2, Spty2d1, Cyrib, Cacybp, Thap12, Gypc, Sec61a1, Mtmr3, Hint3, Kifc5b, Cc2d1b, Fam227b, Dtwd1, Nmi, Ccdc86, Cdc42se2, Tyw1, Txnl4a, Naa12, Nfkbid, Pole4, Taf5, Phf14, Erlin2,
Atl2, Ppp1cb, Man1b1, Stx5a, Tex54, Vamp3, Mrpl22, Med6, Vps26c, Pik3ca, Mtmr2, Vps29, Rad9b, Aldoa, Hexim1, Nuf2, Zfpl1, Cdca5, Csnk1a1, Ric8a, Bet1l, Ppp1r2, 9930111J21Rik2, Vta1, Vars1,
D17H6S56E-5, Ssbp1, Pfn1, Kdm3a, Ep400, Ccnt2, Atp7a, Gvin1, Gvin2, Tmem33, Tasl2, Rmnd1, Dcph1, Csf2rb, Otud6b, Arhgap12, Get4, Senp1, Pfkm, Micu1, Zfp513, Tsga10, Rfesd, Entpd7, Rabgap1l,
Pabpc4, Mmaa, Ythdc1, Camsap2, Rer1, Morn1, Ergic2, Uchl5, Ro60, Kat6a, Pcnx3, Map3k11, Bend3, Usp45, Skic2, Nelfe, Bloc1s2, Rgl1, Akirin2, Vav2, Adrm1, G3bp2, Nfxl1, Setx, Ptpn23,
Ccnt1, Vps11, Abcf3, Tufm, Psat1, Ppp1r21, Letm2, Eif4ebp2, Ahcyl1, Tmem245, Cct2, Ndel1, Utp15, Ankra2, Acyp1, Tmem167b, Ywhaz, Vma12, Shprh, Poldip2, Irgq, Akap10, Slc25a27, Gmcl1, Cyp39a1,
Coa6, Inpp5k, Ndufa13, Kif20b, Tbc1d1, Sec24a, Ost4, Aspscr1, Actr3, Ndufs8, Lyl1, Trappc8, Tmem250, Itgb1bp1, Cpsf3, Tmem41b, Tcf4, Col23a1, Dhrs11, Nup153, Mysm1, Nlrc4, Slc3a2, Kbtbd2, Nudt9,
Trappc6a, Polr2e, Nudt7, Gm2a, Bloc1s3, Ints6, Cstf3, Smndc1, Psap, Rbx1, Proser1, Nhlrc3, Cpsf1, Ippk, Eps15l1, Wdr77, Hsdl2, Crk, Atp5pb, Anapc4, Atp9b, Mpv17l2, Nbn, Fas, Rabif,
Usp36, Rufy1, Slc22a5, Mrpl44, Jaml, Hnrnph1, Tfam, Dhcr7, Iqcb1, Ppp1ccb, Ppp1cc, Pias1, Skic3, Arsk, Psmg1, Cmtr1, Prpf19, Lamtor3, Hes6, Npm1, Mad2l1, Fdxacb1, Cfap68, Znhit1, Plod3,
Slc25a40, Pitpnb, Dbf4, Trmt2a, Ranbp1, Mex3b, Picalm, Degs1, 9930111J21Rik1, Xpnpep3, St13, Rars2, Orc3, Zfp296, Sertad1, Prkab1, Ptprc, Aacs, Zup1, Nradd, Zxdc, Caprin2, Smad4, Psmc4, Tmem209,
Ssmem1, Iqgap1, H2aj, Rtf2, Pot1a, Fitm2, Eif3a, Filip1l, Exoc7, Ranbp3, Tmem266, Dnajc13, Rrm2b, Ddb2, Azin1, Btbd8, Sec31a, Bsnd, Mrpl17, Pex10, Pms2, Fhip2a, Aimp2, Tmf1, Prrg2

Factor: Pou2af1 (POU domain, class 2, associating factor 1)
